Organism: Schizosaccharomyces pombe
Source: Gene Ontology annotations
Aspect: biological process
Evidence codes: NAS non-traceable author statement

Genes annotated directly (1):
- spa1 (ornithine decarboxylase antizyme spa1): involved in, NAS

GO term: negative regulation of spermidine biosynthetic process
Any process that stops, prevents or reduces the frequency, rate or extent of spermidine biosynthetic process.
Identifier: GO:1901305
Synonyms: down regulation of spermidine anabolism; down regulation of spermidine biosynthesis; down regulation of spermidine biosynthetic process; down regulation of spermidine formation; down regulation of spermidine synthesis; down-regulation of spermidine anabolism
Parent terms: is a negative regulation of polyamine biosynthetic process; is a regulation of spermidine biosynthetic process
Regulates: negatively regulates spermidine biosynthetic process
